Organism: Homo sapiens
Source: Rat Genome Database disease ontology annotations
Evidence codes: EXP inferred from experiment; IAGP association of genotype and phenotype; ISS sequence or structural similarity

Genes annotated directly (2):
- ZFHX4 (zinc finger homeobox 4): IAGP from ClinVar PMID:25741868
- PCDH15 (protocadherin related 15): EXP from CTD; IAGP from ClinVar; IAGP from OMIM; 28 more

Disease: Usher syndrome type 1F
An Usher syndrome type 1 that has material basis in caused by homozygous or compound heterozygous mutation in the PCDH15 gene on chromosome 10q.
Identifier: DOID:0110832
Synonyms: USH1F; Usher syndrome type IF
Parent terms: is a Usher syndrome type 1
Child terms with annotated genes: Usher Syndrome, Type ID/F (1)
